# ICD10:Q25

Organism: Homo sapiens
Source: DISEASES (Jensen lab), knowledge channel; confidence from 1 to 5

Genes annotated directly (2):
- ELN (elastin): confidence 5, MedlinePlus
- TFAP2B (transcription factor AP-2 beta): confidence 5, MedlinePlus
